Gene list: CENTRIOLAR SATELLITE
Species: Homo sapiens
Database: Enrichr library COMPARTMENTS Curated 2025
Set type: proteins located in a subcellular compartment
Resource: https://compartments.jensenlab.org/Search

Genes (115):
- PIBF1 (progesterone immunomodulatory binding factor 1)
- NEK6 (NIMA related kinase 6)
- NAA40 (N-alpha-acetyltransferase 40, NatD catalytic subunit)
- KIAA0753 (KIAA0753)
- LRIF1 (ligand dependent nuclear receptor interacting factor 1)
- CEP290 (centrosomal protein 290)
- TEX9 (testis expressed 9)
- WDR62 (WD repeat domain 62)
- KRT18 (keratin 18)
- STAP1 (signal transducing adaptor family member 1)
- KEAP1 (kelch like ECH associated protein 1)
- BBS4 (Bardet-Biedl syndrome 4)
- CSPP1 (centrosome and spindle pole associated protein 1)
- LATS2 (large tumor suppressor kinase 2)
- PRKCQ (protein kinase C theta)
- DDHD2 (DDHD domain containing 2)
- CHD3 (chromodomain helicase DNA binding protein 3)
- LRRC49 (leucine rich repeat containing 49)
- CD2AP (CD2 associated protein)
- CCDC13 (coiled-coil domain containing 13)
- CCDC61 (coiled-coil domain containing 61)
- PTPN20 (protein tyrosine phosphatase non-receptor type 20)
- SKA1 (spindle and kinetochore associated complex subunit 1)
- KIF5B (kinesin family member 5B)
- TMEM63A (transmembrane protein 63A)
- YTHDF2 (YTH N6-methyladenosine RNA binding protein F2)
- RPP25 (ribonuclease P/MRP subunit p25)
- RAB11FIP3 (RAB11 family interacting protein 3)
- WDR13 (WD repeat domain 13)
- ZMYND10 (zinc finger MYND-type containing 10)
- NUDT21 (nudix hydrolase 21)
- PXK (PX domain containing serine/threonine kinase like)
- RAB11A (RAB11A, member RAS oncogene family)
- CCDC112 (coiled-coil domain containing 112)
- NR0B1 (nuclear receptor subfamily 0 group B member 1)
- PJA2 (praja ring finger ubiquitin ligase 2)
- AK5 (adenylate kinase 5)
- SEC14L2 (SEC14 like lipid binding 2)
- OFD1 (OFD1 centriole and centriolar satellite protein)
- PIK3R5 (phosphoinositide-3-kinase regulatory subunit 5)
- C2CD3 (C2 domain containing 3 centriole elongation regulator)
- CRTAC1 (cartilage acidic protein 1)
- ZBED6 (zinc finger BED-type containing 6)
- PDZD2 (PDZ domain containing 2)
- PODXL (podocalyxin like)
- DBH (dopamine beta-hydroxylase)
- CENPU (centromere protein U)
- CFAP263 (cilia and flagella associated protein 263)
- RASSF7 (Ras association domain family member 7)
- PBOV1 (prostate and breast cancer overexpressed 1)
- RAB11FIP5 (RAB11 family interacting protein 5)
- HARBI1 (harbinger transposase derived 1)
- UBN1 (ubinuclein 1)
- FNIP2 (folliculin interacting protein 2)
- PAX2 (paired box 2)
- CEP72 (centrosomal protein 72)
- KNSTRN (kinetochore localized astrin (SPAG5) binding protein)
- CFAP53 (cilia and flagella associated protein 53)
- CCDC66 (coiled-coil domain containing 66)
- PCNT (pericentrin)
- FLII (FLII actin remodeling protein)
- TRAT1 (T cell receptor associated transmembrane adaptor 1)
- CEP131 (centrosomal protein 131)
- ALDOB (aldolase, fructose-bisphosphate B)
- LHCGR (luteinizing hormone/choriogonadotropin receptor)
- KLHL4 (kelch like family member 4)
- C2CD5 (C2 calcium dependent domain containing 5)
- PACSIN2 (protein kinase C and casein kinase substrate in neurons 2)
- DYSF (dysferlin)
- TACC3 (transforming acidic coiled-coil containing protein 3)
- KIF20B (kinesin family member 20B)
- UPF3B (UPF3B regulator of nonsense mediated mRNA decay)
- KCTD1 (potassium channel tetramerization domain containing 1)
- SAXO6 (stabilizer of axonemal microtubules 6)
- CNTRL (centriolin)
- GPR174 (G protein-coupled receptor 174)
- PCM1 (pericentriolar material 1)
- CEP20 (centrosomal protein 20)
- TEK (TEK receptor tyrosine kinase)
- CCDC57 (coiled-coil domain containing 57)
- FAM184A (family with sequence similarity 184 member A)
- DLGAP5 (DLG associated protein 5)
- CCDC18 (coiled-coil domain containing 18)
- CCNO (cyclin O)
- RBM39 (RNA binding motif protein 39)
- MYOF (myoferlin)
- KLHL12 (kelch like family member 12)
- CDC42BPG (CDC42 binding protein kinase gamma)
- TAF1D (TATA-box binding protein associated factor, RNA polymerase I subunit D)
- TBC1D31 (TBC1 domain family member 31)
- SSX2IP (SSX family member 2 interacting protein)
- SPAG5 (sperm associated antigen 5)
- ITGB1BP1 (integrin subunit beta 1 binding protein 1)
- CEP57 (centrosomal protein 57)
- CD86 (CD86 molecule)
- CCDC14 (coiled-coil domain containing 14)
- NEK1 (NIMA related kinase 1)
- EXOC7 (exocyst complex component 7)
- CEP162 (centrosomal protein 162)
- DZIP1 (DAZ interacting zinc finger protein 1)
- ODF2L (outer dense fiber of sperm tails 2 like)
- IFT43 (intraflagellar transport 43)
- BBS9 (Bardet-Biedl syndrome 9)
- FRMD8 (FERM domain containing 8)
- DCDC2 (doublecortin domain containing 2)
- CYTH4 (cytohesin 4)
- FLOT1 (flotillin 1)
- NLRC3 (NLR family CARD domain containing 3)
- TRAPPC14 (trafficking protein particle complex subunit 14)
- MPG (N-methylpurine DNA glycosylase)
- SPAG9 (sperm associated antigen 9)
- PARD6A (par-6 family cell polarity regulator alpha)
- UBL4A (ubiquitin like 4A)
- IL4R (interleukin 4 receptor)
- PATJ (PATJ crumbs cell polarity complex component)
